Organism: Mus musculus
Source: miEAA, NPInter mature

microRNAs (21):
mmu-miR-103-3p, mmu-miR-107-3p, mmu-miR-15a-5p, mmu-miR-15b-5p, mmu-miR-16-5p, mmu-miR-188-5p, mmu-miR-1907, mmu-miR-1928, mmu-miR-195a-5p, mmu-miR-30e-5p, mmu-miR-322-5p, mmu-miR-338-3p, mmu-miR-346-5p, mmu-miR-384-3p, mmu-miR-433-3p, mmu-miR-448-3p, mmu-miR-497a-5p, mmu-miR-6342, mmu-miR-6353, mmu-miR-6539, mmu-miR-7061-3p

microRNA set: NONMMUG015014
